# choroid plexus third ventricle

Organism: Danio rerio
Source: Alliance of Genome Resources curated wild-type expression
Aspect: zebrafish anatomy

Choroid plexus that is part of the third ventricle.

Genes expressed here (1):
- clu (clusterin): (Pharyngula:Prim-25, RNA in situ) PMID:25434681; (Pharyngula:Prim-5, RNA in situ) PMID:25434681

Identifier: ZFA:0001444
Synonyms: diencephalic choroid plexus 
Parent terms: is a choroid plexus; part of third ventricle
